copper ion binding
Escherichia coli K-12, Gene Ontology annotations

Binding to a copper (Cu) ion.

Identifier: GO:0005507
Synonyms: copper binding
Parent terms: is a transition metal ion binding
Aspect: molecular function
Evidence codes: IBA biological aspect of ancestor; IDA direct assay; IEA electronic annotation; IGI genetic interaction; IMP mutant phenotype; ISM sequence model; NAS non-traceable author statement

Genes annotated directly (19):
- cueO (multicopper oxidase CueO): enables, IDA PMID:11466290; IDA PMID:11527384; IDA PMID:11867755; IEA; 1 more
- cueR (DNA-binding transcriptional dual regulator CueR): enables, IDA PMID:12958362; IEA
- cusA (copper/silver export system RND permease): enables, IGI with cueO PMID:12813074
- cusB (copper/silver export system membrane fusion protein): enables, IDA PMID:17893146
- cusC (copper/silver export system outer membrane channel): enables, IGI with cueO PMID:12813074
- cusF (copper/silver export system periplasmic binding protein): enables, IDA PMID:12813074; IDA PMID:15770503; IDA PMID:16060662; IDA PMID:16964970; 2 more
- cutA (copper binding protein CutA): enables, IDA PMID:12949080; IEA; IBA
- cutC (PF03932 family protein CutC): enables, IBA
- cyoA (cytochrome bo3 subunit 2): enables, IEA
- cyoB (cytochrome bo3 subunit 1): enables, IDA PMID:11017202; IMP PMID:1309808; IDA PMID:6365921
- ftsP (cell division protein FtsP): enables, IEA
- iscU (scaffold protein for): enables, IDA PMID:28576762
- rcnB (periplasmic protein involved in Ni/Co export): enables, IDA PMID:24658095
- slyD (FKBP-type peptidyl-prolyl cis-trans isomerase SlyD): enables, IDA PMID:22047179
- sodC (superoxide dismutase (Cu-Zn)): enables, IDA PMID:8791100; IEA; IBA
- tynA (copper-containing amine oxidase): enables, IDA PMID:1334402; IEA; IBA
- yfiH (purine nucleoside phosphorylase YfiH): enables, IDA PMID:16740638
- yobA (copper-binding protein): enables, IDA PMID:34822841; IEA
- zraP (signaling pathway modulator ZraP): enables, IDA PMID:26438879

Complexes and other annotated entities (1):
- Cus cation efflux complex: enables, NAS PMID:12813074
